Disease: adult-onset leukoencephalopathy without lacunae
Species: Xenopus laevis
Database: Alliance of Genome Resources disease annotations
Description: A leukodystrophy characterized by a diffuse vascular leukoencephalopathy without lacunar infarct and a hippocampal type of memory defect with onset in the sixth to seventh decade that has material basis in heterozygous mutation in the LAMB1 gene on chromosome 7q31.
Identifier: DOID:0070722
Synonyms: leukoencephalopathy without lacunae, adult-onset; LUCAO
Parent terms: is a autosomal dominant disease; is a leukodystrophy
Evidence codes: IEA electronic annotation

Associated genes (2):
- lamb1.L (laminin subunit beta 1 L homeolog): implicated via orthology, IEA based on LAMB1 (Hsa)
- lamb1.S (laminin subunit beta 1 S homeolog): implicated via orthology, IEA based on LAMB1 (Hsa)
